Organism: Bos taurus
Source: Gene Ontology annotations
Aspect: biological process
Evidence codes: IEA electronic annotation

Genes annotated directly (1):
- VPS54 (VPS54 subunit of GARP complex): involved in, IEA

GO term: neural tissue regeneration
The regrowth of neural tissue following its loss or destruction.
Identifier: GO:0097719
Parent terms: is a tissue regeneration
